PMC9538974-JCB 202111137 TableS3.xlsx-AD16 EX527 Down Genes GO BP-Unnamed 70
Homo sapiens, Enrichr library Rummagene signatures

Study: PMC9538974
Set type: gene sets mined from supplementary tables of open-access papers
Resource: https://rummagene.com/

Labelled down (16):
- THY1 (Thy-1 cell surface antigen)
- SOD3 (superoxide dismutase 3)
- HAPLN1 (hyaluronan and proteoglycan link protein 1)
- DHRS3 (dehydrogenase/reductase 3)
- ANGPT2 (angiopoietin 2)
- WFDC1 (WAP four-disulfide core domain 1)
- HTRA3 (HtrA serine peptidase 3)
- PSMA3 (proteasome 20S subunit alpha 3)
- PLAU (plasminogen activator, urokinase)
- GJA1 (gap junction protein alpha 1)
- ACAT2 (acetyl-CoA acetyltransferase 2)
- RHOB (ras homolog family member B)
- TRIB1 (tribbles pseudokinase 1)
- CTHRC1 (collagen triple helix repeat containing 1)
- APELA (apelin receptor early endogenous ligand)
- NFKBIA (NFKB inhibitor alpha)
